# PMC6679869 F1

Organism: Homo sapiens
Source: Enrichr library PFOCR Pathways 2023
Set type: genes read from a pathway figure of a published paper
Resource: https://pfocr.wikipathways.org/

Genes (17):
AIM2, IFI16, IFI203, IFI203-PS, IFI204, IFI205, IFI206, IFI207, IFI208, IFI209, IFI211, IFI213, IFI214, MNDAL, NEK7, TLR4, TLR8

Study: PMC6679869
